TG(20:1(11Z)/20:2n6/20:4(5Z,8Z,11Z,14Z))
Homo sapiens, Harmonizome dataset HMDB Metabolites of Enzymes

Link: http://www.hmdb.ca/metabolites/HMDB50631
Set type: metabolite
Association: protein-metabolite associations by manual literature curation
Measurement: association by literature curation

Genes (34):
- APOA1 (apolipoprotein A1)
- APOA4 (apolipoprotein A4)
- APOA5 (apolipoprotein A5)
- APOB (apolipoprotein B)
- APOC3 (apolipoprotein C3)
- APOE (apolipoprotein E)
- CD36 (CD36 molecule (CD36 blood group))
- CEL (carboxyl ester lipase)
- CES1 (carboxylesterase 1)
- CETP (cholesteryl ester transfer protein)
- CPT1A (carnitine palmitoyltransferase 1A)
- CPT1B (carnitine palmitoyltransferase 1B)
- CPT2 (carnitine palmitoyltransferase 2)
- DGAT1 (diacylglycerol O-acyltransferase 1)
- DGAT2 (diacylglycerol O-acyltransferase 2)
- LIPA (lipase A, lysosomal acid type)
- LIPC (lipase C, hepatic type)
- LIPE (lipase E, hormone sensitive type)
- LIPF (lipase F, gastric type)
- LIPG (lipase G, endothelial type)
- LPL (lipoprotein lipase)
- MGLL (monoglyceride lipase)
- MOGAT1 (monoacylglycerol O-acyltransferase 1)
- MOGAT2 (monoacylglycerol O-acyltransferase 2)
- MOGAT3 (monoacylglycerol O-acyltransferase 3)
- MTTP (microsomal triglyceride transfer protein)
- P4HB (prolyl 4-hydroxylase subunit beta)
- PLB1 (phospholipase B1)
- PNLIP (pancreatic lipase)
- PNLIPRP1 (pancreatic lipase related protein 1)
- PNLIPRP2 (pancreatic lipase related protein 2 (gene/pseudogene))
- PNPLA3 (patatin like domain 3, 1-acylglycerol-3-phosphate O-acyltransferase)
- PNPLA4 (patatin like domain 4, phospholipase and triacylglycerol lipase)
- SLC27A1 (solute carrier family 27 member 1)
